mono-ADP-D-ribose binding (GO:0072571)
Homo sapiens, miEAA, GO Annotations indirect mature

microRNAs (1):
hsa-miR-423-3p
